M03D4.4 (C2H2-type domain-containing protein)
Caenorhabditis elegans, GTRD 18.06

Method: at least one ChIP-seq meta-cluster of the factor in the promoter, -1000 to +100 bp from the transcription start site

Bound genes (102):
21ur-13979, atx-2, B0334.12, B0523.6, C02B4.8, C02B4.t2, C04A11.t1, C04G6.12, C05D2.16, C05D2.17, C06G1.t1, C10C6.8, C16C10.4, C27H5.9, C27H6.5, C28G1.2, C28G1.8, C28G1.9, C28G1.t1, C33G3.12, C33G3.t2, C37A2.t1, C41C4.11, C41C4.15, C41C4.9,
C46C2.8, C51F7.3, C51F7.4, chst-1, D1046.11, D1046.6, D1046.t1, E03E2.t1, ecps-1, F17H10.8, F17H10.t1, F28H6.7, F28H6.9, F28H6.t1, F29C4.12, F29C4.t1, F35H8.10, F35H8.t1, F38E11.14, F38G1.t2, F52D10.12, F52D10.7, F55A11.10, F55A11.11, F55A11.13,
ftt-2, H09I01.2, H09I01.4, hach-1, idhg-1, K01G5.10, K05C4.2, K11H12.12, K11H12.13, K11H12.8, K12H4.5, lev-9, mlcd-1, mom-1, mrps-28, nmad-1, R04D3.t2, R04D3.t3, rnf-121, rpl-15, rpl-3, sec-15, spcs-3, sre-23, sup-5,
T02E1.9, T03F7.14, T03F7.8, T06C12.16, T07H6.t2, T19B4.8, T19B4.9, T21B4.18, T21B4.19, T21B4.t1, T28D6.10, T28D6.13, T28D6.15, tasp-1, twk-5, W03C9.9, W03G11.t1, wrt-3, Y23H5B.10, Y23H5B.7, Y43F8C.22, ZK265.10, ZK484.10, ZK484.9, ZK643.9,
ZK994.7, ZK994.t2
